Organism: Homo sapiens
Source: Enrichr library Rummagene signatures
Set type: gene sets mined from supplementary tables of open-access papers
Resource: https://rummagene.com/

Labelled up (88):
TOMM40L, CISH, NDRG2, F11R, CR2, PDE2A, SLC16A9, DGAT1, CNTNAP3C, CFAP95, GABRG1, SPTB, GFOD1, SULT1A1, PLCD1, CDCA7L, TMEM129, SNCG, ALDH1L1, REEP6, TBX15, TMEM139, EEF1A2, APBB2, TSKS,
S100A16, UTRN, TMEM42, TRMT2A, LDHD, MAGEA6, SULT1A4, TNFRSF21, MED25, HBZ, SLC26A6, TSPAN6, MPC2, IL10RA, PTPN7, HBG2, PRSS8, FGGY, NINJ1, SIAH2, ABCB6, MAGEA3, MAGEA8, NDUFS2, SULT1A3,
SLC44A1, MAGEA9, MAGEA10, CA2, SLC6A6, FOXA2, CNTNAP3, ALDOC, PASD1, TRPM4, SOX6, HDAC9, MAGEA11, MAGEA4, CNTNAP3B, MAGEA9B, LIN28A, UBA7, HBE1, RHOB, OSGIN1, CHRD, HYAL1, HBA1, TWIST1,
GDF2, PIM1, SLC6A8, NFE2, SULT1A2, AKR1B1, GUK1, DES, HAND2, RIPOR3, HBG1, HBA2, SLC25A1

Gene set: PMC5650274-oncotarget-08-73448-s002.xlsx-Up set-UP 85
Study: PMC5650274
